microRNA set: NONMMUG034370
Species: Mus musculus
Database: miEAA, NPInter mature

microRNAs (10):
mmu-miR-1192, mmu-miR-1251-5p, mmu-miR-194-5p, mmu-miR-22-3p, mmu-miR-329-3p, mmu-miR-342-3p, mmu-miR-346-5p, mmu-miR-362-5p, mmu-miR-495-3p, mmu-miR-802-5p
